GO term: tyrosine transport
Species: Escherichia coli K-12
Database: Gene Ontology annotations
Description: The directed movement of tyrosine, 2-amino-3-(4-hydroxyphenyl)propanoic acid, into, out of or within a cell, or between cells, by means of some agent such as a transporter or pore.
Identifier: GO:0015828
Parent terms: is a aromatic amino acid transport; is a L-amino acid transport
Aspect: biological process
Evidence codes: IDA direct assay; IMP mutant phenotype

Genes annotated directly (1):
- aroP (aromatic amino acid:H(+) symporter AroP): acts upstream of or within, IDA PMID:4919744; IMP PMID:9150230
